Gene set: MP_INCREASED_QUADRICEPS_WEIGHT
Species: Mus musculus
Database: MSigDB 2026.2.Mm, Mammalian Phenotype Ontology
Description: increase in the weight of the group of four muscles (rectus femoris, vastus intermedius, vastus lateralis, and vastus medialis) which extend down the front of the thigh and are the major extensors of the knee joint
Exact source: MP:0010226

Members (9):
- Mstn (myostatin)
- Inhba (inhibin beta-A)
- Dmd (dystrophin, muscular dystrophy)
- Igfbp3 (insulin-like growth factor binding protein 3)
- Tmem182 (transmembrane protein 182)
- Kbtbd13 (kelch repeat and BTB (POZ) domain containing 13)
- Trim63 (tripartite motif-containing 63)
- Sspn (sarcospan)
- Trim55 (tripartite motif-containing 55)
